Gene set: analysis of hub proteins
Species: Homo sapiens
Database: Enrichr library Enrichr Users Contributed Lists 2020
Set type: gene lists contributed by users
Resource: https://maayanlab.cloud/Enrichr

Genes (20):
AGTR1, ARRB1, CTTN, DNM2, EPN1, EPS15, ERBB2, HBEGF, HCK, HRAS, KRAS, NRAS, NRG1, NRG2, PIK3CB, PIK3CD, PTPN11, RAB5A, SH3GL2, SHC1
